microRNA set: NONHSAG045393
Species: Homo sapiens
Database: miEAA, NPInter mature

microRNAs (8):
- hsa-miR-205-5p
- hsa-miR-204-3p
- hsa-miR-16-1-3p
- hsa-miR-211-3p
- hsa-miR-424-5p
- hsa-miR-195-3p
- hsa-miR-497-3p
- hsa-miR-15b-5p
